Organism: Homo sapiens
Source: Probes & Drugs

Targets (22):
- ADRA1B (adrenoceptor alpha 1B): biochemical pActivity 4.94
- ADRA1D (adrenoceptor alpha 1D): cellular pActivity 4.62
- ADRA2A (adrenoceptor alpha 2A): cellular pActivity 4.9
- ADRA2B (adrenoceptor alpha 2B): biochemical pActivity 5.01; cellular pActivity 5.51
- BLM (BLM RecQ like helicase): biochemical pActivity 4.95
- CHRM1 (cholinergic receptor muscarinic 1): biochemical pActivity 5.19; cellular pActivity 6.17
- CHRM2 (cholinergic receptor muscarinic 2): cellular pActivity 5.16
- CHRM3 (cholinergic receptor muscarinic 3): biochemical pActivity 4.7; cellular pActivity 5.92
- CHRM4 (cholinergic receptor muscarinic 4): cellular pActivity 6.13
- CHRM5 (cholinergic receptor muscarinic 5): cellular pActivity 6.06
- HRH1 (histamine receptor H1): antagonist; biochemical pActivity 8.45; cellular pActivity 8.67; drug target
- HRH2 (histamine receptor H2): cellular pActivity 5.08
- HRH3 (histamine receptor H3): biochemical pActivity 5.2
- HTR1A (5-hydroxytryptamine receptor 1A): cellular pActivity 4.66
- HTR2A (5-hydroxytryptamine receptor 2A): cellular pActivity 5.43
- HTR2C (5-hydroxytryptamine receptor 2C): biochemical pActivity 4.55; cellular pActivity 5.78
- KCNH2 (potassium voltage-gated channel subfamily H member 2): biochemical pActivity 6.05
- OPRK1 (opioid receptor kappa 1): biochemical pActivity 4.92
- SIGMAR1 (sigma receptor chaperone 1): cellular pActivity 5.97
- SLC6A2 (solute carrier family 6 member 2): biochemical pActivity 4.75; cellular pActivity 5.3
- SLC6A3 (solute carrier family 6 member 3): biochemical pActivity 5.54; cellular pActivity 6.08
- SLC6A4 (solute carrier family 6 member 4): biochemical pActivity 7.1; cellular pActivity 7.74

Compound: DEXCHLORPHENIRAMINE
